# Atelosteogenesis type I

Organism: Homo sapiens
Source: Orphanet rare diseases and associated genes

A Pierre Robin syndrome associated with bone disease characterized by severe short-limbed dwarfism, joint dislocations, club feet along with distinctive facies and radiographic findings.

Associated genes (1):
- FLNB (filamin B): disease-causing germline mutation(s) (gain of function), PMID:20301736

Identifier: ORPHA:1190
Parent terms: is a Primary bone dysplasia with multiple joint dislocations; is a Pierre Robin syndrome associated with bone disease; is a Filamin-related bone disorder
